Organism: Homo sapiens
Source: Harmonizome dataset HMDB Metabolites of Enzymes
Set type: metabolite
Association: protein-metabolite associations by manual literature curation
Measurement: association by literature curation

Genes (34):
- APOA1 (apolipoprotein A1)
- APOA4 (apolipoprotein A4)
- APOA5 (apolipoprotein A5)
- APOB (apolipoprotein B)
- APOC3 (apolipoprotein C3)
- APOE (apolipoprotein E)
- CD36 (CD36 molecule (CD36 blood group))
- CEL (carboxyl ester lipase)
- CES1 (carboxylesterase 1)
- CETP (cholesteryl ester transfer protein)
- CPT1A (carnitine palmitoyltransferase 1A)
- CPT1B (carnitine palmitoyltransferase 1B)
- CPT2 (carnitine palmitoyltransferase 2)
- DGAT1 (diacylglycerol O-acyltransferase 1)
- DGAT2 (diacylglycerol O-acyltransferase 2)
- LIPA (lipase A, lysosomal acid type)
- LIPC (lipase C, hepatic type)
- LIPE (lipase E, hormone sensitive type)
- LIPF (lipase F, gastric type)
- LIPG (lipase G, endothelial type)
- LPL (lipoprotein lipase)
- MGLL (monoglyceride lipase)
- MOGAT1 (monoacylglycerol O-acyltransferase 1)
- MOGAT2 (monoacylglycerol O-acyltransferase 2)
- MOGAT3 (monoacylglycerol O-acyltransferase 3)
- MTTP (microsomal triglyceride transfer protein)
- P4HB (prolyl 4-hydroxylase subunit beta)
- PLB1 (phospholipase B1)
- PNLIP (pancreatic lipase)
- PNLIPRP1 (pancreatic lipase related protein 1)
- PNLIPRP2 (pancreatic lipase related protein 2 (gene/pseudogene))
- PNPLA3 (patatin like domain 3, 1-acylglycerol-3-phosphate O-acyltransferase)
- PNPLA4 (patatin like domain 4, phospholipase and triacylglycerol lipase)
- SLC27A1 (solute carrier family 27 member 1)

Gene list: TG(20:2n6/18:0/o-18:0)
Link: http://www.hmdb.ca/metabolites/HMDB53315
